# SP2 (Sp2 transcription factor)

Organism: Homo sapiens
Source: ChEA3 tissue library, other lower GI
Content: genes co-expressed with the factor in samples of this tissue

Co-expressed genes (300):
CRTC2, ATN1, ERF, MLF2, SLC9A1, AGPAT1, CNOT3, ZDHHC8, MED15, MGRN1, CYB5R3, MEF2D, NCOR2, CHERP, CIZ1, SETD1B, PPP1R12C, SZRD1, PRKACA, RAB7A, BCL9L, DLGAP4, GAA, CLPTM1, MARK4,
NRSN2, INTS15, PIP5K1C, PLPPR2, KHSRP, ABHD4, CIC, PDK2, TP53I11, RAB5C, RAVER1, CTIF, GSK3A, PRR12, TEAD3, ZBTB4, GORASP2, TRAF7, PFN1, WIZ, TSC22D4, CCDC97, ULK1, EEIG1, GRINA,
POFUT2, ZFAND3, USP20, DAPK3, MYADM, RAB11B, CCDC106, MBOAT7, TFE3, AHDC1, FBRS, GLMP, MYPOP, SLC35B2, GDI1, PIK3R2, EHD2, ZFYVE1, PTPN23, TMUB1, HPS1, WBP2, SLC39A13, RNF44, PHF1,
RARA, GIT1, TMEM94, ZNF777, GATAD2A, BCAR1, ZNF865, SCAP, ZYX, HSPB6, CDC42EP1, RIPOR1, NLGN2, LRCH4, PPARD, DNASE1L1, ADGRA2, IQSEC2, NATD1, H1-0, CAMTA2, KDM6B, SHISA5, ARHGDIA, TMEM115,
CACTIN, UBAP1, ZFP36L1, PXN, DBN1, TNFSF12, OTUD5, TRIM8, RTL8C, ZNF358, MBD6, STRN4, IDUA, EVI5L, CSNK1G2, ABCA2, PIGT, PACS1, UBE2I, TGFB1, ZMIZ1, RAB5B, CLIP3, LGALS3BP, LTBP3,
USB1, SETD1A, RCN3, SDF4, TRIM26, SYVN1, B4GAT1, CAPZB, CTB-50L17.10, SGSH, TEX261, TSPAN9, BCL2L1, SSC5D, NFIX, ARHGAP1, MEGF8, PIANP, DGCR2, DAG1, SCAF1, RAD23A, TMEM109, REXO1, FHIP2B,
SMPD4, MRPL10, PITPNA, MID1IP1, BCORL1, PDLIM1, SREBF1, KCNIP3, HSD17B1P1, AEBP1, NACC1, PBXIP1, SORBS3, SIDT2, CTSD, STARD3, DVL3, ARF1, C11orf24, ABCD1, TCF3, NHLRC1, FSCN1, GLIS2, TBC1D13,
TMEM8B, PDLIM7, TAB1, CARM1, VEGFB, CALM3, GJD3, ATXN2L, NCKAP5L, TMEM198, MAPK3, SEPTIN9, MARK2, CD99L2, RAB35, LZTS2, GGT7, SSH3, FAAP100, ARF3, SF3A1, CHPF, TSSK6, TM9SF4, RUSF1,
ATF4, REEP4, UBE2V1, LIMS2, PCGF2, SELENON, POM121, CDKN1A, PPP6R1, MXRA8, AP2M1, CRAT, PTBP1, ATG9A, LAMP1, PPP1R18, MYL9, RNF187, POLDIP3, STK11IP, PLXNB2, PTMS, G6PD, NCKIPSD, HCFC1,
TOX2, ZNF362, ZBTB47, EGLN2, RP11-577H5.5, CEP170B, SRCAP, SNAI3, VAT1, VPS37C, ATOSB, NRBP1, ARAF, NUCB1, SF1, BET1L, MFAP4, PRRC2A, SH3GL1, NBL1, HLX, MAN2B1, MNT, PPIL2, PLD3,
TMEM214, DAP, SIRT3, GPSM1, C11orf68, SLC25A23, EHD1, DVL1, FGFRL1, PRCC, ADAMTSL5, POLR2A, SNX33, ATF5, LRRC14, CLIP2, SNX8, WDTC1, FADS2, SCARF2, UNC45A, GNA12, MTSS2, ZNF784, VASN,
BTBD2, FASN, SMPD1, ADM2, SRF, ATF6B, COL6A1, SLC12A4, DLG4, CBX4, MLLT1, NAA80, SDC3, STXBP1, OSBPL5, MRTFA, SLC1A5, DAB2IP, AAR2, AGRN, MRC2, SLC25A6, TTYH3, CPSF7, DAGLA
